# Phf5a (PHD finger protein 5A)

Organism: Mus musculus
Source: TransmiR v3, ChIP-seq

Level 1: binding at a predicted promoter (1):
- mmu-mir-6236
